Organism: Rattus norvegicus
Source: Rat Genome Database disease ontology annotations
Evidence codes: IAGP association of genotype and phenotype; IMP mutant phenotype; ISO sequence orthology

Genes annotated directly (14):
- Hr (HR, lysine demethylase and nuclear receptor corepressor): ISO from ClinVar PMID:25741868
- Liph (lipase H): ISO from ClinVar PMID:18820939; ISO from CTD PMID:23066499
- Tgm1 (transglutaminase 1): ISO from ClinVar PMID:25741868
- Tspear (thrombospondin-type laminin G domain and EAR repeats): ISO from ClinVar PMID:22678063
- Dsg4<hr>: IMP PMID:15606503
- Krt71 (keratin 71): ISO from CTD
- Cdh3 (cadherin 3): ISO from ClinVar PMID:25741868
- Eda (ectodysplasin-A): ISO from ClinVar PMID:25741868
- Sgk3 (serum/glucocorticoid regulated kinase family, member 3): ISO from OMIA PMID:17083571
- Snrpe (small nuclear ribonucleoprotein polypeptide E): ISO from CTD
- Dsg4 (desmoglein 4): IAGP PMID:15081105; IAGP PMID:15617564; IMP PMID:15606503; 1 more
- Lpar6 (lysophosphatidic acid receptor 6): ISO from CTD PMID:18297072
- Map2k2 (mitogen activated protein kinase kinase 2): ISO from ClinVar PMID:17366577
- Rpl21 (ribosomal protein L21): ISO from CTD

Further genes annotated to more specific terms (135):
Tnfrsf10b, Brd4, Igf1, Eps8l3, Wnt10a, Smarca2, Rin2, Hdac2, Ikzf4, Myo1e, Zdhhc13, Ppp1cb, Mlph, Shoc2, Dsc3, Ahsg, Tpmt, Puf60, EdaraddswhKyo, Tnxb, Ghsr, Hdac1, Nfkb1, Poc1a, Trpv3,
Atr, Il1rn, Htra1, Kdm4a, Cst6, Lef1, Uba2, Cdsn, Ppt1, Cd3g, Dph2, Kdm4b, Ugp2, Cav1, Dnmt1, Cxcl10, Rnu6atac, Il4, Hecw2, Krt9, Padi3, Cldn1, Atp1a3, Supv3l1, Cchcr1,
Tp63, Dsg1, Cnot1, Trps1, Rbm28, Adam17, Alx4, Esr2, Sash1, RT1-CE13, Cxcr3, Edaradd, Srebf1, Cxcl9, Ikbkg, Ar, Kdf1, Kdm5a, Ednra, Kdm4c, Prss8, Ctla4, Mthfr, Krt25, Apcdd1,
Prdx5, Lss, Hdac7, Plcd1, St14, Slc6a8, RT1-Ba, Dsp, Notch1, Abcc2, Crh, Zfp36, Hrurf, C11h3orf52, Sox18, Antxr1, Smarcd1, Arid1b, Nfkbia, Dph5, Rhoa, Gjb2, Ptpn22, Edar, Notch4,
Srd5a2, Asxl3, Pkp1, Traf6, Parp1, Bdnf, Odc1, Gja1, Zpr1, Il2, Ercc2, Opa1, Stx17, Prkar1a, Il18, Dph1, Foxn1, RT1-Bb, Far2, Krt14, Kdm1a, Tnfaip3, Foxc1, Pstpip1, Dok7,
Col17a1, Il2ra, Eef2, Mbtps2, Dcaf17, Krt71<Rex>, Mx1, Vdr, Ehmt2, Mvk

Disease: hypotrichosis
A hair disease that is characterized by sparse hair on the scalp resulting from abnormal hair follicle development and has material basis in mutations in proteins involved in hair growth, division or proliferation of cells within hair follicles.
Identifier: DOID:4535
Synonyms: Hypotrichoses
Parent terms: is a hair disease
Child terms with annotated genes: autosomal recessive congenital ichthyosis 11 (1); hypotrichosis 15 (1); diphthamide deficiency syndrome (4); hypotrichosis 14 (1); Nicolaides-Baraitser syndrome (2); hypotrichosis 1 (5); hypotrichosis 2 (1); hypotrichosis 4 (2); hypotrichosis 5 (1); hypotrichosis 6 (1); hypotrichosis 7 (1); hypotrichosis 8 (1); hypotrichosis 11 (1); hypotrichosis 12 (1); hypotrichosis 13 (1); congenital hypotrichosis with juvenile macular dystrophy (1); hypotrichosis-lymphedema-telangiectasia syndrome (1); autosomal recessive woolly hair 3 (1); Schopf-Schulz-Passarge syndrome (1); hypohidrotic ectodermal dysplasia (11); Hypotrichosis and Recurrent Skin Vesicles (1); Short Stature, Onychodysplasia, Facial Dysmorphism, and Hypotrichosis (1); Basaran Yilmaz Syndrome (1); Congenital Erythroderma with Palmoplantar Keratoderma, Hypotrichosis, and Hyper-IgE (2); hypotrichosis 16 (1); alopecia (112)
